Organism: Homo sapiens
Source: Orphanet rare diseases and associated genes

Associated genes (1):
- TRPA1 (transient receptor potential cation channel subfamily A member 1): disease-causing germline mutation(s), PMID:28436534

Disease: Cramp-fasciculation syndrome
A rare genetic neurological disorder characterized by adult onset of peripheral nerve hyperexcitability causing painful muscle cramps and fasciculations in the limbs, hyperreflexia, stiffness, and muscle pain. Other hypersensitivity-hyperexcitability symptoms are asthma, gastroesophageal reflux, migraine, tremor, cold hyperalgesia, and cardiac conduction defects. Autonomic signs and symptoms, neuropathic pain, cognitive deficits, and anxiety are also observed.
Identifier: ORPHA:581271
Parent terms: is a Rare genetic autonomic nervous system disorder; is a Rare autonomic nervous system disorder; is a Autoimmune neurological channelopathy
